Relations of Homo sapiens BNIP1 in curated interaction databases, through Pathway Commons

BNIP1 interacts with AGMAT (IntAct/BioGRID) [PMID 27173435]; AKAP9 (BioGRID) [PMID 33961781]; ANKRD46 (BioGRID) [PMID 35271311]; APP (BioGRID) [PMID 21832049]; ASPH (IntAct/BioGRID) [PMID 28514442, 33961781]; ATF2 (BIND) [PMID 15546613]; ATP2A1 (BioGRID) [PMID 34079125]; B3GNT7 (BioGRID) [PMID 33961781]; BCL2 (BioGRID/HPRD) [PMID 10217402]; BCL2L1 (BioGRID/HPRD) [PMID 10217402]; BET1 (BioGRID) [PMID 33961781]; BLOC1S6 (BioGRID) [PMID 33961781]; C19orf25 (BioGRID) [PMID 33961781, 35271311]; C3orf52 (BioGRID) [PMID 33961781]; CCDC107 (IntAct/BioGRID) [PMID 28514442, 33961781]; CCDC47 (BioGRID) [PMID 35271311]; CDC6 (BIND) [PMID 16109380]; CENPQ (BioGRID) [PMID 33961781]; CFTR (IntAct) [PMID 36012204]; CHRNB1 (BioGRID) [PMID 33961781]; CHRNB2 (BioGRID) [PMID 33961781]; CHRNB4 (BioGRID) [PMID 33961781]; CHRND (IntAct/BioGRID) [PMID 28514442, 33961781]; CLEC12A (IntAct/BioGRID) [PMID 26186194, 28514442, 33961781]; CREB3 (IntAct/BioGRID) [PMID 26186194, 28514442, 33961781].
BNIP1 interacts with CRELD1 (BioGRID) [PMID 33961781]; CSNK2A1 (BIND) [PMID 15893730]; CSNK2A2 (BioGRID) [PMID 35271311]; CSNK2B (BIND) [PMID 15893730]; CTDP1 (BIND) [PMID 15893730]; CXCR4 (BioGRID) [PMID 33961781]; CYB561 (IntAct/BioGRID) [PMID 32296183]; DERL1 (BioGRID) [PMID 34079125]; DNAJC1 (BioGRID) [PMID 33957083]; DNAJC25 (BioGRID) [PMID 33957083]; DR1 (BIND) [PMID 15893730]; DRAP1 (BIND) [PMID 15893730]; DYNC2I1 (BioGRID) [PMID 33961781]; E2F1 (BIND) [PMID 15706352]; E2F2 (BIND) [PMID 15706352]; E2F3 (BIND) [PMID 15706352]; E2F4 (BIND) [PMID 11799067, 15525513, 15706352, 15782160]; ELOVL4 (IntAct/BioGRID) [PMID 32296183]; ERBB2 (IntAct/BioGRID) [PMID 31980649]; ERCC3 (BIND) [PMID 15893730]; EXOC8 (IntAct/BioGRID) [PMID 28514442, 33961781]; FAM174A (IntAct/BioGRID) [PMID 32296183]; FOCAD (BioGRID) [PMID 33961781]; FOXM1 (BIND) [PMID 15654331]; GLT8D2 (BioGRID) [PMID 26186194].
BNIP1 interacts with GOLT1B (BioGRID) [PMID 35271311]; GOSR1 (BioGRID) [PMID 35271311]; GPR35 (IntAct/BioGRID) [PMID 28298427]; GRAMD2B (IntAct/BioGRID) [PMID 26186194, 28514442, 33961781]; GTF2F1 (BIND) [PMID 15893730]; HAUS1 (IntAct/BioGRID) [PMID 28514442, 33961781]; HAUS8 (IntAct/BioGRID) [PMID 28514442, 33961781]; HNF4A (BIND) [PMID 14988562]; HSD17B11 (IntAct/BioGRID) [PMID 32296183]; IFT57 (IntAct/BioGRID) [PMID 26186194, 28514442, 33961781]; JAGN1 (IntAct/BioGRID) [PMID 32296183]; JUN (BIND) [PMID 15546613]; KCNA2 (BioGRID) [PMID 33961781]; KDM5A (BIND) [PMID 15949438]; LAMP1 (BioGRID) [PMID 35271311]; LMBR1L (BioGRID) [PMID 31073040]; LMNA (BioGRID) [PMID 32344865]; LPAR1 (BioGRID) [PMID 33961781]; MARCHF5 (IntAct/BioGRID) [PMID 32296183]; MCM5 (BIND) [PMID 16109380]; MED23 (BIND) [PMID 15893730]; MYC (BIND) [PMID 15944709]; NAPA (IntAct/BioGRID/HPRD) [PMID 15272311, 30833792, 33961781, 35271311]; NAPG (BioGRID) [PMID 33961781]; NBAS (BioGRID) [PMID 33961781, 35271311].
BNIP1 interacts with NCBP1 (BioGRID/HPRD) [PMID 7478990]; NIPAL1 (BioGRID) [PMID 33961781]; NSF (BioGRID) [PMID 35271311]; ORC1 (BIND) [PMID 16109380]; ORC2 (BIND) [PMID 16109380]; ORC4 (BIND) [PMID 16109380]; OTULIN (BioGRID) [PMID 33961781]; OTULINL (BioGRID) [PMID 31056421]; PGRMC1 (BioGRID) [PMID 35271311]; PIGH (BioGRID) [PMID 33961781]; PLEKHA4 (BioGRID) [PMID 31091453]; POLR2A (BIND) [PMID 15899964]; POLR2D (BIND) [PMID 15893730]; PTGER4 (IntAct/BioGRID) [PMID 28298427]; PTPN1 (BioGRID) [PMID 32877691]; RAB7A (BioGRID) [PMID 34432599]; RB1 (BIND) [PMID 15949438]; RBL2 (BIND) [PMID 15525513, 15949438]; RETREG3 (IntAct/BioGRID) [PMID 32296183]; RHOA (BioGRID) [PMID 31871319]; RHOBTB1 (BIND) [PMID 15949438]; RIC3 (BioGRID) [PMID 26186194]; RINT1 (IntAct/BioGRID) [PMID 28514442, 33961781, 35271311]; RNF185 (BioGRID) [PMID 21931693]; RNF186 (BioGRID) [PMID 23896122].
BNIP1 interacts with RNF4 (BioGRID) [PMID 29180619]; SCFD1 (BioGRID) [PMID 33961781, 35271311]; SCFD2 (IntAct/BioGRID) [PMID 28514442, 33961781]; SCN3B (IntAct/BioGRID) [PMID 32296183]; SEC22B (IntAct/BioGRID) [PMID 28514442, 33961781, 35271311]; SEC61B (BioGRID) [PMID 34079125]; SLC7A14 (IntAct/BioGRID) [PMID 32296183]; SNAP29 (BioGRID) [PMID 33961781]; SQSTM1 (BioGRID) [PMID 21931693]; SRPRB (IntAct/BioGRID) [PMID 26186194, 28514442, 33961781]; ST7 (BioGRID) [PMID 29395067]; STAT5A (BIND) [PMID 15735688]; STIM1 (BioGRID) [PMID 35271311]; STOM (IntAct/BioGRID) [PMID 32296183]; STX12 (IntAct/BioGRID) [PMID 26186194, 28514442, 33961781]; STX16 (BioGRID) [PMID 35271311]; STX18 (IntAct/BioGRID/HPRD) [PMID 15272311, 19369418, 26186194, 28514442, 33961781, 35271311]; STX1A (IntAct/BioGRID) [PMID 32296183]; STX3 (BioGRID) [PMID 35271311]; STX5 (BioGRID) [PMID 33961781]; STX6 (BioGRID) [PMID 26186194, 33961781]; STX7 (BioGRID) [PMID 33961781]; STX8 (BioGRID) [PMID 33961781]; SUB1 (BIND) [PMID 15893730]; TAF1 (BIND) [PMID 12808131, 15899964].
BNIP1 interacts with TBP (BIND) [PMID 15893730]; TCTN2 (IntAct/BioGRID) [PMID 26638075]; TEX28 (IntAct/BioGRID) [PMID 28514442, 33961781]; TEX28P1 (IntAct/BioGRID) [PMID 28514442, 33961781]; TEX28P2 (IntAct/BioGRID) [PMID 28514442, 33961781]; TM4SF19 (IntAct/BioGRID) [PMID 32296183]; TMEM31 (BioGRID) [PMID 32296183]; TMEM9 (BioGRID) [PMID 33961781]; TMEM9B (BioGRID) [PMID 33961781]; TMPRSS11B (BioGRID) [PMID 34709727]; TMX2 (IntAct/BioGRID) [PMID 32296183]; TNIP2 (BioGRID) [PMID 27609421]; TRIM32 (BioGRID) [PMID 33961781]; TSHR (IntAct/BioGRID) [PMID 28298427]; TSPAN3 (BioGRID) [PMID 33961781]; TTYH1 (BioGRID) [PMID 33961781]; USE1 (IntAct/BioGRID) [PMID 19369418, 26186194, 28514442, 33961781, 35271311]; VAMP4 (IntAct/BioGRID) [PMID 28514442, 33961781]; VAMP5 (BioGRID) [PMID 33961781]; VMA21 (IntAct/BioGRID) [PMID 32296183]; WDR7 (BioGRID) [PMID 33961781]; ZDHHC12 (BioGRID) [PMID 33961781]; ZNRF4 (IntAct/BioGRID) [PMID 28514442, 33961781]; ZW10 (BioGRID) [PMID 33961781, 35271311].